Transcription factor: ZGPAT (zinc finger CCCH-type and G-patch domain containing)
Species: Homo sapiens
Database: ChEA3 tissue library, lymphatic
Content: genes co-expressed with the factor in samples of this tissue

Co-expressed genes (300):
CTD-2554C21.1, RP11-47G11.2, ABC13-47656900H15.1, TEX101, PRMT3, C19orf48P, FSD2, RPS7P11, PPP1R14D, RABGGTB, NDUFS7, TRO, UST, SETP5, RANBP1, NPM1P14, SCUBE2, CSKMT, DKC1, SCAND3, IL6R, NACC2, HES7, MPP4, TLR8,
CTC1, CFAP157, RP11-701H24.9, NIF3L1, CDC5L, PPP1R42, TMEM107, RP11-210K20.6, PHB2, GAPDHP68, RACK1, CCDC134, CTAGE15, AP3B2, RPS10P3, PGLYRP1, CCDC27, SIAE, GLT1D1, GRAMD4P3, ATP5MK, PRSS27, DORIP1, TMC5, RPL21P122,
AC004386.4, LMTK1, FBXW2, WDR37, ABCF3, RP11-77K12.1, EXTL3, RPL21, HSP90AA4P, RP11-231C18.3, IL10RB, HPS6, FAM27E3, LLNLF-173C4.2, CLCN3P1, H3P6, AAK1, COX7C, ATXN7L2, CLEC4F, RP1-232L22__B.1, EFL1P1, LLNLF-173C4.1, RP11-514O12.4, SMIM1,
RPL23A, EEF1A1P5, C1DP1, MYCBPAP, NAMPTP1, MAGED4, PSTK, CUL3, IFITM10, CCAR1, BRAT1, TAF1D, TMUB2, MRPL37P1, KLF15, DPP9, NPM1P33, EXD1, CDS2, ACP2, GNL3, IRS2, ST8SIA4, RP11-34P13.15, TMEM170B,
ZC3HAV1, TIMM29, AC016716.1, CH507-42P11.1, SERBP1P1, MS4A7, CYB561D1, ARSG, DMRTC1, ZNF736P8Y, AP5B1, EMC3-AS1, RP11-510I21.1, NIFKP4, SLC25A6P6, RP11-314A15.2, RP11-215G15.4, AP000721.4, TRAF6P1, PTGES3P3, IGHV3OR16-12, IGHV3-52, RP4-791C19.1, CNN3P1, RP5-935K16.2,
RP11-51L5.7, PABPC1P10, STK40, NRADDP, XXBAC-B562F10.12, HNRNPA1P12, RNF5P1, NCAPD2P1, ASB1, CXorf58, AC020983.5, CTD-2192J16.24, DDX10P2, RP11-428G5.4, AC007041.2, U91328.2, RP3-514P16.1, RPS7P14, RP11-435F17.1, SLC25A41, PMS2P11, RP11-347H15.2, B3GNT8, RBMX, AC012066.1,
RP11-497H16.7, MCEMP1, SOS2, HSFX1, EIF4A2, ALG9, MBOAT4, TMPRSS12, RP1-303A1.1, SLC38A6, RP11-466F5.9, NBPF17P, UFSP1, LMOD3, AGO4, NELFCD, RP11-15G8.1, AEBP2, IP6K1, CH17-64J14.4, AC019070.1, SPPL2B, BLTP3A, RP5-994D16.12, SLC36A1,
TRIM25, ZNF106, PCARE, MSS51, AC008268.2, RNF24, RP4-701O16.5, EFCAB10, CTAGE8, MTO1, NOP56, C1orf56, CTB-52I2.4, FLOT2, CDNF, JPH4, GPR141, NOP58, FBXW4P1, UBE2L5, SRP68, RP11-212P7.1, LRRC4, ASZ1, CTB-134H23.2,
EIF2S3B, SERBP1P5, MAP2K4, DMRTC1B, AC083899.1, ZMYM2, C1orf52, RPL12P8, CHRNE, C4orf33, NFAM1, GAPDHP1, PDK3, RP11-791G16.2, ZNF429, RASGRP4, MTHFR, AC007040.11, ST20, RP11-729L2.2, C12orf57, CIMAP1A, NOL9, KRT8P48, WIZP1,
CDC20P1, RAB1C, XXBAC-BPG541D20.6, MTND5P24, AC005488.11, DSTYK, RP11-488C13.1, MXRA5Y, RP11-438L7.3, XXBAC-BCX360G3.2, XXBAC-BPG554J19.2, HNRNPA3P4, G6PC2, RP11-39C10.1, LIPT1, UBAP2L, RP4-778K6.1, RAB3D, ERVFRD-3, KREMEN1, ZNF101P2, AC007229.3, CCDC74BP1, CAMKK1, RP4-668E10.2,
RPL7P32, SYS1-DBNDD2, TAGLN2P1, RP11-680E19.1, LITAF, AC018755.16, RP11-502F1.2, ATP8A2P2, GPR173, CDSN, ASB18, RP11-344A7.1, CIMAP1B, RP11-104G3.7, DDX39B, FASTKD4, RP11-290L1.4, AMIGO3, RP11-483E23.3, PSMA6P3, AC005008.3, MRPS5P4, PPBP, ZBTB7A, PRYP5,
IGLVV-66, OR4A10P, TCEA1P4, RP11-135M8__A.1, CTD-2526A2.5, GHC-1077H7.2, RP11-73B8.3, RP11-616M22.9, COL9A1, FOXK1, RP11-560A7.1, RP11-432M8.6, ELOCP20, FAM110B, MSNP1, RP3-357I16.1, HIGD1A, RP11-179G8.1, RPL39P25, RP3-406C18.1, RP11-368M16.8, ADCY3, PMS2P1, RP11-790L1.3, RPL21P38
